# PMC7476662 F4

Organism: Homo sapiens
Source: Enrichr library PFOCR Pathways 2023
Set type: genes read from a pathway figure of a published paper
Resource: https://pfocr.wikipathways.org/

Genes (15):
ATF2, BRAF, CACNB4, ELK4, FAS, FGF13, FGF14, KRAS, MEF2C, PAK2, PPP5C, RRAS, TAB2, TAOK1, TGFBR1

Study: PMC7476662
